LINC01362
Homo sapiens, Enrichr library lncHUB lncRNA Co-Expression

Set type: genes whose expression correlates most with the named gene across public RNA-seq samples
Resource: https://amp.pharm.mssm.edu/lnchub/

Genes (100):
- NFAT5 (nuclear factor of activated T cells 5)
- SLC15A5 (solute carrier family 15 member 5)
- PBOV1 (prostate and breast cancer overexpressed 1)
- ASIC5 (acid sensing ion channel subunit family member 5)
- ZNF141 (zinc finger protein 141)
- INTU (inturned planar cell polarity protein)
- TBL1XR1 (TBL1X/Y related 1)
- ZNF518A (zinc finger protein 518A)
- AFF4 (ALF transcription elongation factor 4)
- TANC2 (tetratricopeptide repeat, ankyrin repeat and coiled-coil containing 2)
- RO60 (Ro60, Y RNA binding protein)
- PRSS48 (serine protease 48)
- BRAF (B-Raf proto-oncogene, serine/threonine kinase)
- TAS2R39 (taste 2 receptor member 39)
- PUS7L (pseudouridine synthase 7 like)
- DGKH (diacylglycerol kinase eta)
- TAS2R4 (taste 2 receptor member 4)
- TAS2R13 (taste 2 receptor member 13)
- ZNF891 (zinc finger protein 891)
- BIRC6 (baculoviral IAP repeat containing 6)
- CD200R1L (CD200 receptor 1 like)
- RC3H1 (ring finger and CCCH-type domains 1)
- ATAD2B (ATPase family AAA domain containing 2B)
- SGPL1 (sphingosine-1-phosphate lyase 1)
- FAM47A (family with sequence similarity 47 member A)
- CCSER1 (coiled-coil serine rich protein 1)
- WDR74 (WD repeat domain 74)
- UBN2 (ubinuclein 2)
- DLEU7 (deleted in lymphocytic leukemia 7)
- MBNL3 (muscleblind like splicing regulator 3)
- ZNF91 (zinc finger protein 91)
- TAS2R46 (taste 2 receptor member 46)
- CACUL1 (CDK2 associated cullin domain 1)
- TAS2R3 (taste 2 receptor member 3)
- ARL13A (ARF like GTPase 13A)
- TAS2R19 (taste 2 receptor member 19)
- TYW5 (tRNA-yW synthesizing protein 5)
- GCNT7 (glucosaminyl (N-acetyl) transferase family member 7)
- OR13H1 (olfactory receptor family 13 subfamily H member 1)
- TAS2R20 (taste 2 receptor member 20)
- UGGT2 (UDP-glucose glycoprotein glucosyltransferase 2)
- ZNF816-ZNF321P (ZNF816-ZNF321P readthrough)
- ACOX1 (acyl-CoA oxidase 1)
- SMAD5 (SMAD family member 5)
- NOPCHAP1 (NOP protein chaperone 1)
- USP45 (ubiquitin specific peptidase 45)
- LCOR (ligand dependent nuclear receptor corepressor)
- ZNF66 (zinc finger protein 66)
- FSIP2 (fibrous sheath interacting protein 2)
- TAS2R30 (taste 2 receptor member 30)
- GCNT4 (glucosaminyl (N-acetyl) transferase 4)
- C6orf163 (chromosome 6 open reading frame 163)
- PAN2 (poly(A) specific ribonuclease subunit PAN2)
- MAP3K2 (mitogen-activated protein kinase kinase kinase 2)
- ZNF841 (zinc finger protein 841)
- BRWD1 (bromodomain and WD repeat domain containing 1)
- SPDYE1 (speedy/RINGO cell cycle regulator family member E1)
- PHC3 (polyhomeotic homolog 3)
- LIMD1 (LIM domain containing 1)
- NUFIP2 (nuclear FMR1 interacting protein 2)
- SHPRH (SNF2 histone linker PHD RING helicase)
- ADAM20 (ADAM metallopeptidase domain 20)
- POU5F2 (POU domain class 5, transcription factor 2)
- ZNF460 (zinc finger protein 460)
- GPR52 (G protein-coupled receptor 52)
- MBD5 (methyl-CpG binding domain protein 5)
- TAS2R31 (taste 2 receptor member 31)
- SLC60A2 (solute carrier family 60 member 2)
- DSPP (dentin sialophosphoprotein)
- PTBP3 (polypyrimidine tract binding protein 3)
- SPDYE5 (speedy/RINGO cell cycle regulator family member E5)
- ANKAR (ankyrin and armadillo repeat containing)
- TAMM41 (TAM41 mitochondrial translocator assembly and maintenance homolog)
- ZNF717 (zinc finger protein 717)
- PHF6 (PHD finger protein 6)
- RBM12B (RNA binding motif protein 12B)
- ZBTB37 (zinc finger and BTB domain containing 37)
- ZNF117 (zinc finger protein 117)
- ZNF808 (zinc finger protein 808)
- ZNF124 (zinc finger protein 124)
- N4BP2L2 (NEDD4 binding protein 2 like 2)
- TEX47 (testis expressed 47)
- HERC4 (HECT and RLD domain containing E3 ubiquitin protein ligase 4)
- VPS13A (vacuolar protein sorting 13 homolog A)
- GABRE (gamma-aminobutyric acid type A receptor subunit epsilon)
- SLC9C1 (solute carrier family 9 member C1)
- ZNF451 (zinc finger protein 451)
- ANKRD61 (ankyrin repeat domain 61)
- GJA9 (gap junction protein alpha 9)
- IQCM (IQ motif containing M)
- INO80D (INO80 complex subunit D)
- TAS2R50 (taste 2 receptor member 50)
- OCLM
- GDAP2 (ganglioside induced differentiation associated protein 2)
- PROX2 (prospero homeobox 2)
- C5orf63 (chromosome 5 open reading frame 63)
- SPAM1 (sperm adhesion molecule 1)
- NHLRC2 (NHL repeat containing 2)
- FSCB (fibrous sheath CABYR binding protein)
- PPARG (peroxisome proliferator activated receptor gamma)
